Organism: Homo sapiens
Source: GeneSigDB
Tissue: Leukemia
Study organism: Human
Platform: Agilent Array (custom)
Source paper: PMID 19855078, TableS2b1

Genes (14):
SNX6, ANGPT1, INPP4B, C2CD2, TCF7L2, PIGT, EFNA5, ADCY9, PAX6, PTPRJ, ARFIP1, GRIK3, COL27A1, LAX1

Signature: Leukemia_Stumpel09_20genes_2B
Table S2. The top 20 of genes most significantly hypermethylated in each genetic subtype of infant ALL (acute lymphoblastic leukemia) (compared with the other subgroups) are listed in order of decreasing statistical significance  Top20 methylated in t(11;19)-positive cases: (permutation testing (global test): p-value=0.0011)
